Gene set: apomorphine TTD 00002109
Species: Homo sapiens
Database: Enrichr library DSigDB
Set type: genes related to a drug: targets, kinase assay hits, perturbation signatures and literature links
Resource: http://tanlab.ucdenver.edu/DSigDB/DSigDBv1.0/

Genes (18):
- AR (androgen receptor)
- NFE2L2 (NFE2 like bZIP transcription factor 2)
- MAPT (microtubule associated protein tau)
- HTR2B (5-hydroxytryptamine receptor 2B)
- HSD17B10 (hydroxysteroid 17-beta dehydrogenase 10)
- CYP1A2 (cytochrome P450 family 1 subfamily A member 2)
- HTR1A (5-hydroxytryptamine receptor 1A)
- HTR2C (5-hydroxytryptamine receptor 2C)
- DRD5 (dopamine receptor D5)
- TDP1 (tyrosyl-DNA phosphodiesterase 1)
- TP53 (tumor protein p53)
- HTR2A (5-hydroxytryptamine receptor 2A)
- VDR (vitamin D receptor)
- STK33 (serine/threonine kinase 33)
- EHMT2 (euchromatic histone lysine methyltransferase 2)
- DRD3 (dopamine receptor D3)
- CYP2D6 (cytochrome P450 family 2 subfamily D member 6 (gene/pseudogene))
- AHR (aryl hydrocarbon receptor)
